pH reduction
Bos taurus, Gene Ontology annotations

Any process that reduces the internal pH of an organism, part of an organism or a cell, corresponding to an increase in hydrogen ion concentration.

Identifier: GO:0045851
Synonyms: acidification
Parent terms: is a regulation of pH
Aspect: biological process
Evidence codes: IC inferred by curator

Genes annotated directly (15):
- ATP6V1E1 (ATPase H+ transporting V1 subunit E1): involved in, IC PMID:32764564
- ATP6V1F (ATPase H+ transporting V1 subunit F): involved in, IC PMID:32764564
- ATP6V0E2 (ATPase H+ transporting V0 subunit e2): involved in, IC PMID:32764564
- ATP6V1G2 (ATPase H+ transporting V1 subunit G2): involved in, IC PMID:32764564
- ATP6V1C1 (ATPase H+ transporting V1 subunit C1): involved in, IC PMID:32764564
- ATP6V1B2 (ATPase H+ transporting V1 subunit B2): involved in, IC PMID:32764564
- ATP6V0C (ATPase H+ transporting V0 subunit c): involved in, IC PMID:32764564
- ATP6V1A (ATPase H+ transporting V1 subunit A): involved in, IC PMID:32764564
- ATP6V1H (ATPase H+ transporting V1 subunit H): involved in, IC PMID:32764564
- ATP6V0A1 (ATPase H+ transporting V0 subunit a1): involved in, IC PMID:32764564
- ATP6V1D (ATPase H+ transporting V1 subunit D): involved in, IC PMID:32764564
- ATP6AP2 (ATPase H+ transporting accessory protein 2): involved in, IC PMID:32764564
- ATP6V0B (ATPase H+ transporting V0 subunit b): involved in, IC PMID:32764564
- RNASEK (ribonuclease K): involved in, IC PMID:32764564
- ATP6V0D1 (ATPase H+ transporting V0 subunit d1): involved in, IC PMID:32764564
